Organism: Homo sapiens
Source: Harmonizome dataset GeneRIF Biological Term Annotations
Set type: biological term
Association: gene-biological term associations from literature-supported statements describing functions of genes
Measurement: association by literature curation

Genes (200):
ELN, STK38, PLN, RBBP5, GEN1, F3, ACTN4, CTNNB1, DMD, MAP2K3, LGALS3, SNX18, GJB2, MTHFR, GBA1, CPB2, SCGB1A1, COL1A1, FGFR1, BIRC3, SMAD3, MAPT, TWIST1, TNF, IL18,
MAP2K6, STXBP1, VCL, MAOA, MACROD2, MYH11, ALK, SMAD4, TRG, SCN8A, TFF1, ITLN1, IL2RA, PRKD2, VWF, PTCH1, IL6, MAGEA4, SNCA, SLC26A4, RIGI, TBX1, GHRHR, MS4A1, FOXP3,
EGFL7, OPA1, ACE, SPP1, CDKN1B, MKI67, SLC6A4, KLF1, KCNIP2, MADD, ADPGK, IL1B, DPP4, MTOR, LMO4, ADH4, ASAP1, SLX4, HCN2, CMKLR2, KRAS, BST1, PSEN1, SPI1, HLA-DRB1,
ITGB3, TLN1, APP, XIAP, CHEK2, CHRNA5, RN7SK, IFI16, SELL, KCND2, LGMN, EGF, ITGB1, GBA2, CCN2, PIK3CA, HCN1, THBS1, SLC19A3, CD14, SEPTIN7, COL4A4, SMAD2, MSX1, ABCB1,
KDR, BRAF, IL17A, IL4, FCER1A, SERPINA1, PPP1R2, VRK1, FGFR4, ZNF202, IL4R, CRP, BIRC5, PIN1, TNFRSF8, TCF7L2, LRRFIP1, SEPTIN6, ASH2L, TGFB3, TIMP1, HTR3A, MSLN, TERT, SEMA5A,
PCNA, LMO2, PSEN2, BRCA2, EGFR, IFNG, GCG, POLB, AGTR2, PTPN11, IL10, HTT, HTR2A, HAMP, TRPM2, F11, NPSR1, SCN9A, SLC45A3, NQO1, CCR5, PTK2, EPHX1, AFP, SLC9A1,
TMSB4X, VDR, MC1R, GZMB, DRD4, CHRNA3, MOB4, ESR2, APOA1, AMH, DND1, LGI1, HHIP, KMT2A, PRKCG, S100A16, ERBB2, SEPHS1, TP53, CIITA, LYZ, IL15, F5, ESR1, HIF1A,
CEBPA, CBFB, FGF2, ACTN1, MMP9, TGFB1, MIR203A, ICAM1, RARRES2, TIGAR, BRCA1, YWHAB, CFTR, MPG, DCK, GABRA1, SEPTIN2, STK3, IL23R, CSTA, MIR126, ROCK2, ADAM12, ANO1, RAC1

Gene list: make
